# KAR2

Organism: Saccharomyces cerevisiae
Source: YeastEnrichr library PPI Hubs BioGRID 2018
Set type: interaction partners of the named gene

Genes (135):
- ALG12 (dolichyl-P-Man:Man(7)GlcNAc(2)-PP-dolichol alpha-1,6-mannosyltransferase)
- ATG1 (serine/threonine protein kinase ATG1)
- PXA1 (ATP-binding cassette long-chain fatty acid transporter PXA1)
- SCD5 (Scd5p)
- SPC29 (Spc29p)
- RVB2 (RuvB family ATP-dependent DNA helicase reptin)
- SEC23 (GTPase-activating protein SEC23)
- COY1 (CCAAT displacement transcription factor COY1)
- TAF1 (histone acetyltransferase)
- HOG1 (mitogen-activated protein kinase HOG1)
- SGF29 (Sgf29p)
- FRT1 (Frt1p)
- RPN11 (proteasome regulatory particle lid subunit RPN11)
- YKE2 (tubulin-binding prefolding complex subunit YKE2)
- SEC16 (COPII coat assembly protein SEC16)
- RPT1 (proteasome regulatory particle base subunit RPT1)
- GIS2 (mRNA-binding translational activator GIS2)
- FAR3 (Far3p)
- NBP1 (Nbp1p)
- TAF6 (TATA-binding protein-associated factor TAF6)
- SCJ1 (Scj1p)
- VPS52 (Vps52p)
- PUF3 (mRNA-binding protein PUF3)
- VPS54 (Vps54p)
- ENT2 (epsin)
- MPS3 (Mps3p)
- TOM1 (E3 ubiquitin-protein ligase TOM1)
- BFR1 (Bfr1p)
- MDM32 (Mdm32p)
- PMP1 (proteolipid ATPase)
- GNP1 (glutamine permease GNP1)
- SUP35 (translation termination factor GTPase eRF3)
- NUP1 (FG-nucleoporin NUP1)
- ATP4 (F1F0 ATP synthase subunit 4)
- SSA1 (Hsp70 family ATPase SSA1)
- HRD1 (E3 ubiquitin-protein ligase HRD1)
- YOS9 (Yos9p)
- PUF2 (Puf2p)
- TOR1A
- BRE5 (Bre5p)
- MMM1 (ERMES complex subunit MMM1)
- YPL216W (uncharacterized protein)
- OM45 (Om45p)
- SBA1 (Hsp90 cochaperone SBA1)
- SEC10 (exocyst subunit SEC10)
- TDA11 (Tda11p)
- SNF2 (SWI/SNF catalytic subunit SNF2)
- VPS53 (Vps53p)
- AHC2 (Ahc2p)
- SEC31 (Sec31p)
- DID2 (Did2p)
- ROT1 (Rot1p)
- SGF73 (deubiquitination module subunit SGF73)
- END3 (End3p)
- DSN1 (MIND complex subunit DSN1)
- TEF2 (translation elongation factor EF-1 alpha)
- SOD1 (superoxide dismutase SOD1)
- SSA2 (Hsp70 family chaperone SSA2)
- KAR2 (Hsp70 family ATPase KAR2)
- RAD26 (DNA-dependent ATPase RAD26)
- SKN7 (kinase-regulated stress-responsive transcription factor SKN7)
- TDH1 (glyceraldehyde-3-phosphate dehydrogenase (phosphorylating) TDH1)
- DHH1 (DExD/H-box ATP-dependent RNA helicase DHH1)
- VAS1 (valine--tRNA ligase)
- MIC60 (Mic60p)
- TDH2 (glyceraldehyde-3-phosphate dehydrogenase (phosphorylating) TDH2)
- MPP10 (rRNA-processing protein MPP10)
- TAF12 (Taf12p)
- PSA1 (mannose-1-phosphate guanylyltransferase)
- NIP100 (Nip100p)
- LHS1 (Hsp70 family chaperone LHS1)
- RPO41 (DNA-directed RNA polymerase)
- NAB2 (mRNA-binding protein NAB2)
- SLG1 (Slg1p)
- LRS4 (Lrs4p)
- ORC1 (origin recognition complex subunit 1)
- SPC3 (signal peptidase complex subunit SPC3)
- SSE1 (adenyl-nucleotide exchange factor SSE1)
- RTT103 (Rtt103p)
- SEC2 (guanine nucleotide exchange factor SEC2)
- HSP82 (Hsp90 family chaperone HSP82)
- SSH1 (Ssh1p)
- IRE1 (bifunctional endoribonuclease/protein kinase IRE1)
- UBC
- NOP2 (rRNA (cytosine-C5-)-methyltransferase NOP2)
- PRC1 (carboxypeptidase C PRC1)
- TMA46 (translation machinery-associated protein TMA46)
- YTA7 (chromatin segregase YTA7)
- SEC66 (Sec63 complex subunit SEC66)
- CDC28 (cyclin-dependent serine/threonine-protein kinase CDC28)
- DED1 (DEAD-box ATP-dependent RNA helicase DED1)
- RCK2 (serine/threonine protein kinase RCK2)
- ERP2 (Erp2p)
- CYS4 (cystathionine beta-synthase CYS4)
- YBT1 (bile acid-transporting ATPase YBT1)
- PEP4 (proteinase A)
- SSB1 (Hsp70 family ATPase SSB1)
- TGL5 (triacylglycerol lipase)
- JEM1 (Jem1p)
- MAD1 (coiled-coil domain-containing protein MAD1)
- TAF9 (chromatin modification protein)
- COX20 (Cox20p)
- SKS1 (putative serine/threonine protein kinase SKS1)
- SEC61 (translocon subunit SEC61)
- GCN5 (histone acetyltransferase GCN5)
- LYS9 (saccharopine dehydrogenase (NADP+, L-glutamate-forming))
- TDH3 (glyceraldehyde-3-phosphate dehydrogenase (phosphorylating) TDH3)
- LPX2 (Lpx2p)
- SEC72 (Sec63 complex subunit SEC72)
- VPS20 (ESCRT-III subunit protein VPS20)
- HRD3 (ubiquitin ligase complex subunit HRD3)
- YTA6 (putative AAA family ATPase YTA6)
- HTA2 (histone H2A)
- TAF5 (chromatin modification protein)
- SCP160 (Scp160p)
- SEC63 (protein-transporting protein SEC63)
- LGE1 (Lge1p)
- EMW1 (tetratricopeptide repeat-containing protein EMW1)
- SAM50 (SAM complex subunit SAM50)
- IRA2 (Ras GTPase activating protein IRA2)
- MYO1 (myosin 1)
- KRE6 (beta-glucan synthesis-associated protein KRE6)
- GYP5 (GTPase-activating protein GYP5)
- SKP1 (SCF ubiquitin ligase subunit SKP1)
- MGM1 (dynamin-related GTPase MGM1)
- SIL1 (Sil1p)
- ESP1 (separase)
- SCC2 (cohesin-loading factor complex subunit SCC2)
- RVB1 (RuvB family ATP-dependent DNA helicase pontin)
- SUS1 (Sus1p)
- MID1 (Mid1p)
- SBP1 (Sbp1p)
- GAS1 (1,3-beta-glucanosyltransferase GAS1)
- CSE4 (centromeric DNA-binding histone H3-like protein CSE4)
- DRS2 (aminophospholipid-translocating P4-type ATPase DRS2)
